maintenance of protein localization in endoplasmic reticulum
Sus scrofa, Gene Ontology annotations

Any process in which a protein is maintained in the endoplasmic reticulum and prevented from moving elsewhere. These include sequestration within the endoplasmic reticulum, protein stabilization to prevent transport elsewhere and the active retrieval of proteins that escape the endoplasmic reticulum.

Identifier: GO:0035437
Synonyms: maintenance of protein localisation in endoplasmic reticulum; maintenance of protein localization in ER; maintenance of protein location in endoplasmic reticulum; maintenance of protein location in ER; protein-endoplasmic reticulum retention; protein-ER retention
Parent terms: is a maintenance of protein localization in organelle; part of protein localization to endoplasmic reticulum
Child terms with annotated genes: protein retention in ER lumen (5); SREBP-SCAP complex retention in endoplasmic reticulum (2)
Aspect: biological process
Evidence codes: IEA electronic annotation; ISS sequence or structural similarity

Genes annotated directly (3):
- FREY1 (Frey regulator of sperm-oocyte fusion 1): involved in, IEA
- HSPA5 (heat shock protein family A (Hsp70) member 5): involved in, IEA; ISS
- KDELR2 (KDEL endoplasmic reticulum protein retention receptor 2): involved in, IEA

Further genes annotated to more specific terms (6):
INSIG2, OS9, KDELR1, KDELR3, INSIG1, ERLEC1
